AUTOIMMUNE THYROID DISEASES (GRAVES DISEASE OR HASHIMOTOS THYROIDITIS)
Homo sapiens, Enrichr library GWAS Catalog 2025

Set type: genes mapped to variants associated with a trait
Resource: https://www.ebi.ac.uk/gwas

Genes (10):
- TRIB2 (tribbles pseudokinase 2)
- LPP (LIM domain containing preferred translocation partner in lipoma)
- ITGAM (integrin subunit alpha M)
- PTPN22 (protein tyrosine phosphatase non-receptor type 22)
- MMEL1 (membrane metalloendopeptidase like 1)
- CCR6 (C-C motif chemokine receptor 6)
- PRICKLE1 (prickle planar cell polarity protein 1)
- IL2RA (interleukin 2 receptor subunit alpha)
- CEP43 (centrosomal protein 43)
- BACH2 (BACH transcriptional regulator 2)
